Compound: Capsaicin
Species: Homo sapiens
Database: DSigDB
Evidence: text mining of abstracts

Genes named with it (194):
- NGFR: PMID 23600400, 24358169, 24358169, 20943663, 24118019, 24118019
- SLC6A3: PMID 24328154, 20066403, 22932447, 20123014, 23600399, 20819908
- GCK: PMID 22826051, 20174488, 21548977, 21548977, 21548977, 23896350
- ROS1: PMID 19815060, 20462348, 21550179, 24906346, 24648159, 21856324
- PPT1: PMID 20383340, 21346393, 21852280, 20125052, 24512946, 22215714
- CASP3: PMID 23940658, 19815060, 20015199, 22486564, 23486571, 21763771
- EPHB2: PMID 21167920, 21907330, 24636977, 22460462, 21982844, 22442667
- CCL4L2: PMID 21183485, 21976372, 24311463, 20205643, 22837723, 23948942
- CDT1: PMID 24013073, 20458886, 20458886, 20645911, 20645911, 20645911
- AGT: PMID 21991351, 21097645, 23554781, 19576698, 20226207, 23033372
- IRF6 (interferon regulatory factor 6): PMID 19903519, 20828607, 24963280, 23028862, 20042580, 21294877
- ATF3: PMID 22998799, 24296762, 21527011, 20605331, 20605331, 22391132
- GRIN2A: PMID 22578493, 20094923, 21646518, 21544578, 20448061, 21725314
- B3GAT1: PMID 24325098, 20125052, 21914323, 22736506, 20849939, 19892001
- COX8C: PMID 20184029, 22765978, 22648626, 20696045, 22015310, 22074460
- CASP8: PMID 21664448, 22274401, 21389984, 22143933, 23839155, 21082859
- IL6: PMID 20206199, 22918031, 21411417, 23377856, 23232207, 22537849
- IL27 (interleukin 27): PMID 21402773, 23643662, 21984480, 20060887, 20600710, 23050640
- SLC1A3: PMID 23259598, 22144112, 22292083, 22292083, 19926633, 21602192
- LNPEP: PMID 23224186, 23578999, 19944080, 21351130, 20639627, 22525132
- TRPA1: PMID 21423693, 21893692, 20209090, 21316356, 22281531, 20566388
- PTGS1: PMID 22653901, 23978788, 19808012, 24631898, 24631898, 20590583
- INS: PMID 20061632, 22830340, 22155304, 21957263, 22740246, 25101108
- PAH: PMID 23742931, 22450773, 23684556, 23940767, 23478721, 23478721
- AKR1B1: PMID 20816782, 21290409, 23675320, 20621188, 20621188, 21357386
- KNG1: PMID 21216826, 22378823, 22321965, 20018876, 21215321, 22223453
- CEBPZ (CCAAT enhancer binding protein zeta): PMID 20150688, 20925121, 24337105, 23781265, 21343315, 19939880
- LEP: PMID 20203155, 22223453, 23601452, 23033372, 24916560, 20543002
- SCD: PMID 23992146, 22842534, 24473753, 22485137, 23982140, 21209925
- CNR1: PMID 23574444, 20176082, 20307280, 20211611, 23831917, 24236988
- OCLN (occludin): PMID 20850436, 24081143, 24081143, 24260326, 21435178, 21803344
- PRRT2: PMID 22009151, 20883208, 23062150, 20808213, 22516465, 24278597
- HEBP1: PMID 22591558, 19797933, 21071446, 21756955, 20855618, 20855618
- PHETA1: PMID 23203275, 22951388, 22951388, 22951388, 21515432, 20468050
- PON2: PMID 23295492, 22944022, 22240005, 24894602, 24894602, 20045427
- VIM: PMID 21956871, 20181536, 21713125, 20359164, 22146123, 22146123
- TACR1 (tachykinin receptor 1): PMID 20125052, 22215714, 23831426, 23172292, 24716552, 24716552
- CYP2C8: PMID 23201408, 20863199, 20863199, 20863199, 21571617, 21571617
- PRSS3: PMID 21151935, 22625415, 20707367, 24813331, 23799541, 22460461
- AURKB: PMID 24650257, 19469700, 21601581, 21527912, 20883208, 21041242
- CASP9: PMID 23510837, 23433093, 22098422, 23975636, 21859781, 21645391
- NDOR1: PMID 21886601, 20593356, 23109148, 23684556, 20691775, 21047784
- MTR: PMID 19409897, 23777085, 24734319, 24914747, 23886826, 20038767
- PLAU: PMID 21133924, 22914655, 22743091, 21883374, 24373993, 24337105
- CX3CR1: PMID 21734283, 22596270, 22093090, 24142887, 22072675, 22072675
- TCP1: PMID 21335070, 24296762, 22100844, 19937634, 23422122, 21957454
- WDTC1: PMID 22265774, 22884765, 22995533, 24411077, 22879065, 24953906
- MPO: PMID 24984087, 20939683, 22322369, 22395024, 20850221, 20634259
- TUBE1: PMID 21157928, 20658988, 20345756, 20179142, 23231350, 21704982
- ERN1: PMID 21883374, 20419501, 21432213, 21859781, 22543052, 22543052
- TAOK1: PMID 22084410, 21575647, 20828607, 23370667, 21999414, 22524690
- LCN2: PMID 24089194, 24089194, 24963280, 24963280, 23431168, 23431168
- ALB: PMID 23325402, 19399481, 20395308, 21820103, 24508616, 23123253
- PPARG (peroxisome proliferator activated receptor gamma): PMID 24926985, 24132472, 22480361, 23761094, 22524690, 22960032
- PLA2G1B: PMID 23710275, 24061113, 24061110, 23484072, 21245808, 24035779
- TYRP1: PMID 20139632, 23722046, 24567510, 21671877, 23902373, 22613732
- GLI2: PMID 21303680, 20855878, 21796424, 21745629, 22659089, 20061650
- DLX3: PMID 21492941, 23786539, 23786539, 21185346, 20722968, 23558111
- PRDX2: PMID 24335160, 19767650, 23764837, 25005024, 22453177, 21598098
- HSPA4: PMID 19937322, 23985416, 21441568, 22606257, 23216755, 23468922
- CYP2B6: PMID 22426401, 22876233, 22287024, 23201408, 22705327, 20863199
- GRIN2B: PMID 22578493, 21038935, 21646518, 21544578, 19756518, 22561640
- CSF2RA: PMID 21994266, 22820164, 24135942, 23454157, 21683385, 22393355
- MMP9: PMID 21310942, 21166806, 23581408, 21803344, 21803344, 21321391
- PGP (phosphoglycolate phosphatase): PMID 23670173, 19324459, 24139494, 23041257, 21457994, 24279610
- KCNJ3: PMID 21457841, 23740773, 22282255, 20392956, 22871998, 24086752
- ERC2: PMID 21254321, 23093947, 23077075, 20962236, 20962236, 24141119
- AATF: PMID 20022635, 24291085, 21514019, 24130909, 21592053, 22625415
- CNR2: PMID 24556469, 22420307, 23711047, 21106058, 21106058, 21868092
- CYGB (cytoglobin): PMID 22240005, 22876233, 20388821, 20863199, 23220613, 22563012
- ACSM3: PMID 23959870, 23959870, 23845925, 24878959, 21660212, 21908651
- FOXC1: PMID 21157928, 20079377, 20223589, 21728859, 23392237, 21855422
- DECR1: PMID 20939683, 20195796, 19576698, 22248368, 22530077, 23474850
- CDK5: PMID 22833568, 21912693, 21912693, 20345761, 20976519, 19895631
- EGF: PMID 20079377, 23437767, 23564643, 22935106, 23637177, 21462327
- GAP43: PMID 20347388, 22917615, 22424792, 22487263, 23430271, 23430271
- MRPL23: PMID 21737801, 20209636, 20226175, 24978050, 23363402, 20646004
- POTEF: PMID 20345756, 20976519, 24599756, 24260326, 22391958, 23416043
- PNPLA3: PMID 24941669, 24916560, 21332406, 22523380, 24479662, 23224631
- AHR: PMID 21750347, 21790319, 21571617, 21571617, 21534955, 19789908
- CD4: PMID 23970649, 23329164, 22766629, 20846730, 22208452, 21330902
- OPTN: PMID 21901146, 21411417, 24210884, 20178671, 21834057, 20448080
- CSF2: PMID 21056712, 22380576, 19782102, 23329164, 21870472, 24351276
- ABCA1: PMID 20878262, 20158941, 20221557, 21601581, 19815690, 19815690
- REXO1L1P: PMID 19931299, 23438228, 20383223, 24525329, 21609281, 20640917
- HLP: PMID 20388821, 25003501, 22648626, 23582127, 23201408, 22293514
- SPTLC1: PMID 22045569, 22045570, 22045570, 20920666, 24175284, 24175284
- GFAP: PMID 22483962, 24089194, 23083295, 22143495, 19882200, 21922192
- POLD4: PMID 21459397, 20954075, 21601581, 20345761, 21979577, 22246431
- F9: PMID 21151935, 20150433, 22181673, 20463217, 23758969, 22906718
- CMPK1: PMID 20976519, 19895631, 21668448, 23283346, 23688022, 24725413
- VEGFA: PMID 23931162, 23983033, 20874699, 21514452, 20420180, 23761094
- CYREN: PMID 20095006, 22496200, 25051163, 22246043, 23934234, 24234816
- S100A1 (S100 calcium binding protein A1): PMID 20827421, 23283699, 23783559, 21820103, 21620378, 23460572
- PARP2: PMID 21735133, 24643130, 21624466, 23127597, 22894569, 22665354
- VTRNA1-1: PMID 21158551, 20418475, 23266932, 22737633, 24102723, 23037991
- TRPM8: PMID 23523592, 23896168, 21364091, 23525210, 24895732, 21258172
- TRPV3: PMID 20414199, 22184123, 24174527, 21591901, 21311684, 24759772
- TACR2 (tachykinin receptor 2): PMID 22996836, 22274401, 21438014, 20609063, 22363709, 19701675
- RNASEH2A: PMID 20456016, 23262244, 20127074, 21856377, 20345761, 21041242
- NFKB1: PMID 21927955, 19943243, 20498815, 20529413, 20074365, 19941336
- JUP: PMID 21630132, 21440618, 20041330, 22413000, 20599618, 22871998
- STXBP1: PMID 23729317, 22728896, 21277931, 20188755, 21704982, 23500890
- CYBB: PMID 22581365, 22735487, 21435178, 22243365, 21340460, 21164151
- GCG (glucagon): PMID 24727435, 22031786, 20950656, 24753478, 23332888, 20128800
- IKZF1 (IKAROS family zinc finger 1): PMID 22527636, 20971854, 24406072, 20074365, 21143139, 21143139
- TRPV2: PMID 21426575, 22327830, 21591901, 21311684, 23453732, 21957454
- GCH1: PMID 24042092, 20188092, 20143198, 21953518, 22446746, 21473798
- CA3: PMID 22293457, 24400105, 22995778, 19795376, 21767554, 23587546
- PLG: PMID 21792242, 21792242, 22293605, 22293605, 22267728, 23231415
- BCL2: PMID 23510837, 21901509, 23747734, 22369458, 22404335, 23145560
- SPTLC2: PMID 22045569, 22045569, 22045570, 20920666, 20920666, 24175284
- HTT: PMID 21575585, 21134349, 24798551, 21633976, 23458159, 21762711
- TNF (tumor necrosis factor): PMID 21906657, 21258799, 20626064, 23643662, 21569583, 21704157
- SLC25A20: PMID 20219627, 23280858, 23146634, 25027663, 22830340, 24158501
- GPX1: PMID 23328118, 22943972, 19931299, 24813331, 23538322, 20850955
- KRIT1: PMID 23109716, 22525477, 20348188, 20202927, 19756518, 19857576
- P2RY2: PMID 24129771, 21041525, 24583041, 20335377, 20602605, 19885717
- ACHE (acetylcholinesterase (Yt blood group)): PMID 20582624, 24393378, 19821161, 24705520, 20469652, 20356043
- HBB (hemoglobin subunit beta): PMID 23829070, 23204292, 21925208, 23732512, 22414587, 23541526
- SLC7A1: PMID 22420551, 23328118, 23880419, 19931299, 23202651, 23122842
- UPK3B: PMID 22833568, 20976519, 20976519, 19895631, 21668448, 23283346
- NONO: PMID 23852592, 22926439, 21163545, 23680490, 22648512, 22531291
- MAOB: PMID 20553094, 19744554, 19744554, 20542580, 22274401, 19851718
- MMP24: PMID 22445824, 22906718, 23500536, 23984070, 25035793, 23926248
- SNAP25: PMID 22641083, 22641083, 22641083, 22659492, 24793910, 24793910
- LDHA: PMID 23497233, 21716189, 20194355, 23025847, 20870314, 24705302
- DUSP8: PMID 22486564, 24826373, 24826373, 24083986, 24083986, 22823229
- IL10: PMID 21704157, 23402925, 23028862, 23908665, 23831011, 23955115
- ITIH4: PMID 21948112, 22258405, 21748284, 21786077, 21598312, 21438014
- PLAT (plasminogen activator, tissue type): PMID 23391763, 20463217, 20806116, 23463422, 21792242, 22293605
- BDNF-AS: PMID 21042954, 22957701, 21918547, 23937354, 24158501, 24512234
- DDR2: PMID 22952227, 22721998, 23202651, 23791835, 19767128, 21345654
- IL13: PMID 21951314, 19862573, 22248368, 22248368, 21539840, 21235798
- IL1B: PMID 20007359, 20649973, 19816053, 20060887, 21595923, 20670282
- MTOR: PMID 22752785, 21349818, 20371977, 22747567, 24118019, 21208419
- KRT10: PMID 20040737, 22045570, 21248124, 24484240, 21555515, 22221101
- IGFBP1: PMID 20378988, 20484627, 22393433, 22393433, 24198040, 24198040
- CALCA: PMID 23261435, 22688302, 23305727, 20078608, 20223533, 21157928
- HSPA5: PMID 20419501, 21432213, 23409977, 21815057, 24228138, 20340164
- ISYNA1: PMID 20576415, 23377856, 22149924, 22174044, 22174044, 23978788
- SST: PMID 22951005, 23392237, 23392237, 21132337, 23745546, 24810884
- TPM3 (tropomyosin 3): PMID 20187127, 20145248, 24756708, 21861907, 23827881, 22292083
- IFNA17 (interferon alpha 17): PMID 23261460, 23261460, 25069442, 21712776, 21792309, 21524657
- KMO: PMID 24567701, 20236387, 21492941, 22071871, 22634544, 21185346
- ESR1: PMID 23832356, 22629415, 23405170, 21357386, 22119000, 23419549
- NSG1: PMID 24643130, 20646592, 22475934, 24587053, 24867323, 23253775
- TAS2R62P: PMID 24465766, 23022042, 23040664, 24305500, 24278223, 23481704
- TRPV4: PMID 20935279, 22038643, 24895732, 24612851, 22258694, 21562271
- TLR4: PMID 23146634, 22562723, 22562723, 23441224, 21393555, 21802510
- GRM2: PMID 21159998, 22015768, 23468421, 23123459, 23927064, 23711509
- FAAH: PMID 23340220, 20416378, 21767554, 21175570, 22465182, 20219639
- EDN1: PMID 20532232, 20532232, 21728859, 21728859, 24777255, 23103498
- IL4: PMID 22918031, 23287963, 22248368, 21624466, 23831011, 23057828
- RHO: PMID 23289056, 20399858, 23069478, 23128960, 24680767, 21266096
- KRT6B: PMID 22142904, 22387315, 20176542, 24275543, 22974126, 22846166
- KCNJ14: PMID 20202122, 22084410, 21811811, 23431168, 23665941, 23325230
- MAPT: PMID 21550980, 21456963, 22430071, 22000993, 21548977, 24278740
- MMP2: PMID 23581408, 23307413, 22710064, 23811825, 21462327, 23891792
- NFKB2: PMID 21738320, 23336395, 21631167, 23743065, 23778113, 22407736
- STAT3: PMID 20888416, 24508558, 25025494, 24251112, 24251112, 22659089
- ABCG2: PMID 20458886, 21183485, 21660212, 23399670, 23789959, 22892056
- TP53: PMID 21598312, 23747734, 23719162, 20069556, 24643130, 20646592
- GRM5: PMID 19818833, 21971021, 21742015, 22015768, 22015768, 24050755
- SOD1: PMID 22666587, 22069570, 24607221, 21471643, 21072055, 23486205
- F2RL1: PMID 24530451, 21430273, 20739601, 22731117, 22379965, 20806405
- SYP: PMID 20116214, 23782671, 24099899, 19944080, 21225508, 23736097
- TRAPPC9: PMID 21871562, 19537929, 21681534, 19903519, 23110525, 19876698
- APRT: PMID 22973266, 21716189, 22265774, 22995533, 22879065, 25025494
- KAT5: PMID 20045427, 21261675, 22406444, 22901080, 22901080, 22760442
- NGF: PMID 22381959, 21550171, 23154458, 21179413, 22721998, 23896168
- ATP1B1: PMID 23151916, 21331254, 23589300, 21905287, 20663516, 21068392
- POMC: PMID 22112310, 23738005, 20688118, 20688118, 22014186, 22014186
- CX3CL1: PMID 20018408, 23544747, 23456675, 22093090, 22093090, 22072675
- HMOX1: PMID 23824679, 21075647, 21075647, 22549002, 22549002, 22666629
- LRRK2: PMID 21768216, 21768216, 24470158, 24470158, 22068627, 22652643
- IFNG: PMID 19825429, 23537042, 20060887, 20600710, 19941336, 22047130
- IDE (insulin degrading enzyme): PMID 24859647, 21143159, 22985519, 21173986, 24837604, 24837604
- MTHFR: PMID 22385294, 22354693, 20121554, 21334398, 21128869, 24122186
- REG3A (regenerating family member 3 alpha): PMID 21434406, 21543639, 22000980, 21344007, 23497014, 22747567
- ACKR5: PMID 21167052, 23040664, 22447120, 22537849, 20354805, 24142887
- APP: PMID 21222550, 20598459, 20214563, 21728980, 21460439, 22197298
- ATP8A2 (ATPase phospholipid transporting 8A2): PMID 22750882, 21925529, 20665548, 19751830, 23214375, 20645911
- CCK: PMID 21543639, 20234343, 21871927, 22514663, 21316356, 22031786
- SPARC: PMID 23092810, 21442128, 24454980, 23133383, 24878626, 21331079
- ARTN: PMID 23283348, 23600400, 22898306, 23538441, 24373993, 23588198
- TARDBP: PMID 20202122, 22084410, 21441568, 21811811, 22147697, 22384095
- PLA2G4A (phospholipase A2 group IVA): PMID 24431226, 24061113, 20348188, 24129771, 23015776, 23758969
- MAPK3: PMID 21459397, 20038442, 20221557, 20484627, 22015768, 24877742
- CYCS: PMID 20354008, 22032970, 23975636, 21933711, 20613483, 21261675
- IFNA1: PMID 25084175, 21072055, 22677807, 21838860, 22522067, 23659574
- NDUFA5: PMID 22353011, 23224748, 21735133, 23727075, 21645391, 23601674
- IDO1: PMID 21076293, 20406333, 23994717, 23994717, 21041030, 19921535
- CBL: PMID 22447120, 22905849, 25072597, 23123459, 24140894, 22960032
